# negative regulation of signaling receptor activity (GO:2000272)

Organism: Homo sapiens
Source: miEAA, GO Annotations mature

microRNAs (2):
- hsa-let-7e-5p
- hsa-miR-125a-5p
